Compound: rucaparib
Species: Homo sapiens
Database: DrugCentral

Targets (10):
- PARP1 (poly(ADP-ribose) polymerase 1): inhibitor; mechanism of action; pIC50 8.5; enzyme
- PARP10 (poly(ADP-ribose) polymerase family member 10): inhibitor; pIC50 6.25; enzyme
- PARP12 (poly(ADP-ribose) polymerase family member 12): inhibitor; pIC50 5.18; enzyme
- PARP14 (poly(ADP-ribose) polymerase family member 14): inhibitor; pIC50 5.05; enzyme
- PARP15 (poly(ADP-ribose) polymerase family member 15): inhibitor; pIC50 4.49; enzyme
- PARP2 (poly(ADP-ribose) polymerase 2): inhibitor; mechanism of action; pIC50 7.55; enzyme
- PARP3 (poly(ADP-ribose) polymerase family member 3): inhibitor; mechanism of action; pIC50 6.39; enzyme
- PARP4 (poly(ADP-ribose) polymerase family member 4): inhibitor; pIC50 6.08; enzyme
- TNKS (tankyrase): inhibitor; pIC50 6.84; enzyme
- TNKS2 (tankyrase 2): inhibitor; pIC50 6.05; enzyme
